Organism: Canis lupus familiaris
Source: Gene Ontology annotations
Aspect: molecular function
Evidence codes: IEA electronic annotation

Genes annotated directly (1):
- SAMHD1 (SAM and HD domain containing deoxynucleoside triphosphate triphosphohydrolase 1): enables, IEA

GO term: triphosphoric monoester hydrolase activity
Catalysis of the hydrolysis of a triphosphoester to give a triphosphate group and a free hydroxyl group.
Identifier: GO:0016793
Parent terms: is a phosphoric ester hydrolase activity
Child terms with annotated genes: dGTPase activity (1); deoxynucleoside triphosphate hydrolase activity (1)
